Organism: Mus musculus
Source: Enrichr library MGI Mammalian Phenotype Level 4 2024
Set type: genes associated with a phenotype
Resource: http://www.informatics.jax.org/

Genes (1492):
Aars1, Abca1, Abca2, Abcb11, Abcc10, Abhd11, Abhd5, Abhd6, Abl1, Abl2, Acacb, Acbd5, Ace, Acer1, Ache, Acot13, Acox1, Acp1, Acp2, Acsl3, Acsl4, Acta1, Actb, Actg1, Ada,
Adam22, Adamts10, Adamts17, Adamts1, Adar, Adcy3, Adcyap1r1, Adgra1, Adgrf5, Adgrg7, Adh7, Adipoq, Adk, Adrb2, Aebp1, Afg3l2, Ager, Ago1, Agpat1, Agpat2, Agr2, Agrp, Agt, Agtpbp1, Agtr1a,
Agtr2, Ahi1, Ahnak, Ahr, Aifm1, Aire, Airn, Akap11, Akap6, Akap9, Akt1, Akt2, Aktip, Aldh2, Alk, Alkal2, Alox8, Amelx, Ampd2, Angptl2, Ank, Ank1, Ank2, Ankfn1, Ankfy1,
Ankrd11, Ano1, Anp32b, Anxa2, Anxa6, Ap1g1, Ap1m2, Ap1s2, Apba2, Apc, Hap1, Aplnr, Aplp1, Apobec2, Apoe, App, Aqp1, Aqp11, Aqp2, Aqp5, Ar, Araf, Arcn1, Por, Arhgap1,
Arhgap25, Arhgef11, Arid1b, Arid5b, Arl4d, Arl6ip5, Armc5, Arpc2, Arrdc3, Arsb, Dok1, Arx, Asap1, Ash1l, Asl, Asns, Aspa, Aspm, Asxl1, Asxl2, Atf2, Atf4, Atf5, Atg7, Atm,
Atn1, Atp1a3, Atp2a2, Atp2b1, Atp2b2, Atp5f1a, Atp5if1, Atp6ap2, Atp6v0a1, Atp6v0a4, Atp7b, Atp8a2, Atrx, Atxn1, Atxn2, Auts2, Avpr2, B3galt2, B4galt1, Bace1, Bag3, Bambi, Barx2, Basp1, Bax,
Baz1b, Bbs10, Bbs4, Bbs7, Bbx, Bcat2, Bckdk, Bcl2, Bcl6, Bcs1l, Bdnf, Bgn, Bhlhe22, Bicd2, Bmal1, Bmp2, Bmp4, Bmp5, Bmp6, Bmp7, Bnip3l, Braf, Brca1, Brca2, Brinp1,
Brinp3, Brpf1, Bscl2, Bsg, Bsx, Btk, Bub1b, C1galt1, C1qtnf2, C2cd4c, C3, C6ORF15, C9orf72, Cacna1a, Cacna1d, Cacna2d2, Cacng2, Cadm1, Cadps2, Camk2a, Camk4, Camkmt, Camsap3, Cap2, Capn15,
Capn3, Capn7, Caskin1, Casq1, Casr, Cav1, Cavin3, Cbarp, Cbl, Cblif, Cbs, Cbx6, Cc2d1a, Cc2d1b, Cc2d2a, Ccdc198, Ccdc39, Ccdc88a, Cckbr, CCL13, Ccnb2, Ccnd1, Ccny, Cd59a, Cdc42ep1,
Cdh23, Cdk2, Cdk4, Cdk5rap2, Cdk6, Cdkal1, Cdkn1a, Cdkn1c, Cds2, Cdx2, Cebpa, Cebpb, Cenpb, Cep55, Cep63, Cerk, Cers1, Cers3, Cetn2, Cfap276, Cfap36, Cfap65, Cfl2, Cftr, Cga,
Chaserr, Chchd10, Chd1l, Chd2, Chd7, Chia1, Chn1, Chrm2, Chrm3, Chrm4, Chrna3, Chrna9, Chrne, Chst14, Chtf18, Cideb, Cimap1b, Cisd2, Cks1b, Clcf1, Clcn1, Clcn3, Clcn7, Cldn7, Clec16a,
Clic4, Clip2, Clk1, Cln3, Clp1, Clps, Cltrn, Cluh, Cngb1, Cnih1, Cnot3, Cnr1, Cntn1, Cntnap1, Cog2, Col10a1, Col12a1, Col13a1, Col1a1, Col1a2, Col2a1, Col4a1, Col4a3, Col4a4, Col4a5,
Col5a2, Col5a3, Col6a1, Col6a2, Col6a3, Colgalt1, Comp, Cop1, Cops5, Coq9, Cpap, Cpeb4, Cpm, Cpt1c, Crbn, Crebbp, Crebrf, Creld2, Crh, Crkl, Crlf3, Csf1, Csf1r, Csgalnact1, Csmd3,
Csnk1d, Csrp3, Cst6, Ctnna2, Ctsd, Ctsk, Cul3, Cul4b, Cul7, Cul9, Cxcl14, Cybb, Cyp11b1, Cyp27b1, Dact3, Dag1, Dagla, Dbi, Dbn1, Dbnl, Ddr2, Ddx52, Dedd, Degs1, Derl2,
Dgat1, Dguok, Dhcr24, Cit, Dio2, Dip2a, Disc1, Dkc1, Dkk2, Dlg4, Dlk1, Dll1, Dmbx1, Dmd, Dnaja1, Dnajc3, Dnajc30, Dnajc6, Dnm2, Dock7, Dok7, Dpp4, Dpp9, Drd1, Drd2,
Drg2, Drgx, Dse, Dsg3, Dsg4, Dst, Duox2, Dusp1, Dusp26, Dusp6, Dym, Dyrk1a, E2f1, E2f4, Ebf2, Ebp, Eda, Edaradd, Edn2, Ednra, Eef1a2, Efna5, Egfr, Egln1, Egr1,
Egr2, Ehd1, Eif2ak3, Eif2b4, Eif2b5, Eif3e, Eif3m, Eif4ebp1, Eif4h, Eif6, Elk4, Elmod1, Elmod3, Elp2, Eml1, Enam, Enpp1, Entpd5, Epc1, Eprs1, Eps15l1, Erbb3, Ercc1, Ercc4, Ercc6,
ERVFRD-1, Esam, Esco1, Esr1, Esrra, Ets1, Etv5, Evc2, Evx2, Ewsr1, Eya3, Eya4, Ezr, F3, Fabp12, Fads2, Fam107b, Fam20c, Fanca, Fancd2, Fanci, Fbln1, Fbn1, Fbxo11, Fbxo38,
Fbxo41, Fbxw8, Fcgr2b, Fem1a, Ffar2, Ffar3, Fgf10, Fgf14, Fgf23, Fgf3, Fgf8, Fgfr2, Fgfr3, Fgfr4, Fhl1, Fig4, Fign, Fkbp4, Fkrp, Flnb, Flt3, Fmo5, Fos, Foxa1, Foxb1,
Foxi3, Foxl2, Foxn1, Foxn3, Foxp2, Foxp3, Fpgs, Fryl, Fto, Ftsj1, Fus, Fzd9, G0s2, G6pc3, Gabbr1, Gabbr2, Gabra1, Gad2, Galc, Gamt, Gap43, Garem1, Gars1, Gata2, Gatm,
Gba1, Gcgr, Gch1, Gdf15, Gdf5, Gdf6, Gfap, Gfi1, Gfra2, Ghr, Ghrh, Ghrhr, Ghsr, Gigyf2, Gipc1, Git1, Gja1, Gjb1, Glg1, Glp1r, Glra1, Gmnc, Gmppa, Gna11, Gnai2,
Gnao1, Gnas, Gnaz, Gnb1, Gne, Gnpat, Gnptab, Gnrh1, Golga2, Gpam, Gpd2, Gper1, Gpi1, Gpr119, Gpr82, Gpr83, Gpr85, Gpsm1, Gpx1, Grb10, Grb14, Gria2, Gria3, Gria4, Grid1,
Grid2, Grik1, Grik2, Grin1, Grin2d, Grm1, Grm5, Grn, Gse1, Gsk3a, Gstz1, Gsx1, Gtf2ird1, Gucy1b1, Gys2, H6pd, Hacd1, Hacd2, Hadh, Hat1, Hax1, Hbs1l, Hcn2, Hdac2, Hdac4,
Hells, Helt, Hif1an, Hint1, Hip1, Hipk2, Hivep2, Hk2, Hmbs, Hmga1, Hmga2, Hmgcs2, Hmx1, Hnf1a, Hnf4a, Hnrnpd, Hnrnph2, Hoxa9, Hoxd13, Hprt1, Hr, Hrc, Hrh1, Hs6st1, Hsd17b4,
Hsf1, Hspg2, Htr2b, Htr2c, Htr6, Htra2, Htt, Iars1, Ibsp, Id4, Ide, Ids, Ifitm5, Ifrd1, Ifrd2, Ift122, Igf1, Igf1r, Igf2, Igf2bp1, Igf2bp2, Igfals, Igfbp4, Igfbp7, Ighmbp2,
Ikbkb, Ikbkg, Ikzf2, Il10, Il15, Il1rn, Il22, Il6, Il6st, Ilrun, Impact, Ing1, Inha, Inpp1, Inpp4a, Inpp5a, Inpp5d, Inppl1, INS, Insig1, Insr, Invs, Irs1, Irs2, Irs4,
Irx3, Itga11, Itgb1, Itgb1bp1, Itgb6, Itpa, Itsn1, Jag1, Jak1, Jcad, Jun, Jund, Kalrn, Kat14, Kat2a, Kat6a, Kat6b, Kazn, Kbtbd11, Kcna2, Kcna3, Kcne2, Kcnj10, Kcnj6, Kcnk5,
Kcnma1, Kcnq1, Kcnq1ot1, Kdm3b, Kdm4c, Kdm4d, Kdm5c, Keap1, Khdrbs1, Kif14, Kifbp, Kiss1, Kiss1r, Kit, Kitl, Kl, Klb, Klc1, Klf3, Klhl1, Klhl24, Klhl31, Kmt2a, Kmt2d, Kmt2e,
Kmt5b, Kpna6, Krt10, Krt16, Krt6a, Krt8, L1cam, Lama2, Lama3, Lama4, Lamb2, Lamb3, Lamp2, Large1, Lasp1, Lat, Lats1, Ldb3, Lepr, Lgi1, Lgi4, Lgmn, Lgr4, Lhcgr, Lhx8,
Lif, Lifr, Lig1, Lig4, Lin28a, Lin7c, Lipa, Lipe, Lipi, Lmna, Lmnb1, Lmo7, Lmod2, Lmod3, Lmtk3, Lpar1, Lpin1, Lpin3, Lrfn2, Lrig1, Lrig2, Lrig3, Lrp5, Lrp6, Lrrc4b, Lrrc7,
Lrrc8a, Lsamp, Ltbp1, Ltbp3, Ltbp4, Ltn1, Lum, Lypd3, Lztr1, Fez1, Mad2l2, Mafb, Mafg, Magel2, Magoh, Maml1, Man2b1, Map1b, Map2, Map2k2, Gck, Mapk8, Mapt, Marchf9, Mark2,
Mark3, Masp1, Matn3, Matr3, Mbd5, Mc4r, Mchr1, Mcidas, Mcoln1, Mcph1, Mcrip1, Mcu, Mdm2, Mecom, Mecp2, Mefv, Meg3, Mest, Mex3a, Mex3b, Mfsd1, Mfsd12, Mfsd2a, Mib2, Mier1,
Mir140, MIR199A2, Mir205, Mir205hg, Mir22, Mir505, Mir592, MIR92A1, Mkks, Mkrn2, Mkrn3, Atr, Mmp14, Mmp20, Mmut, Mocos, Mogat1, Msi2, Mstn, mt-Co1, Mta1, Mta3, Mtarc2, Psap, Mtcl1,
Mtf2, Mthfr, Mtm1, Mtmr2, Mtor, Mtrr, Muc4, Musk, Myh1, Myh11, Myh3, Myh4, Myl12a, Mylpf, Myo10, Myo5b, Myoz1, Myrip, Mysm1, Naa38, Naca, Nags, Nat10, Nbea, Nbn,
Ncald, Ncaph2, Nckap1l, Ncoa2, Ncoa3, Ncor1, Ncor2, Ndrg1, Neat1, Neb, Nedd4, Negr1, Nek7, Nemf, Neu1, Neurl2, Neurod2, Neurod4, Neurog3, Nexn, Nfe2l2, Nfil3, Nfkb2, Nfkbia, Nfxl1,
Ngf, Ninl, Nipbl, Nisch, Nlrc3, Nlrp3, Nlrx1, Nme1, Myc, Nono, Nos1, Nos3, Notch2, Notch3, Notum, Nox3, Npas3, Npc1, Npc2, Npffr2, Nppc, Npr2, Npr3, Npy, Npy2r,
Npy6r, Nqo1, Nr1d1, Nr1h4, Nr2c2, Nr2e1, Nr2f1, Nr3c2, Nr5a1, Nras, Nrcam, Nrg2, Nrn1, Nrxn2, Nsdhl, Nsun2, Ntf3, Ntrk2, Nts, Nwd2, Oca2, Olfm1, Opa3, Or4m1, Orai1,
Otop1, Otp, Otx1, Ovol1, P2rx7, Pa2g4, Pacsin1, Pah, Pank2, Pappa, Pappa2, Parp1, Parp6, Parvb, Patz1, Pax5, Pcbp1, Pcbp2, Pcbp4, Pcna, Pcsk1, Pcsk1n, Pdcd6ip, Pde10a, Pde4d,
Pde6d, Pdia6, Pdlim7, Pdpk1, Pdx1, Pdzd8, Pea15a, Peg3, Per1, Percc1, Pex10, Pex13, Pex3, Pex5, Pex7, Pfas, Pfn1, Ggt1, Pglyrp3, Phex, Phf2, Phf20, Phf6, Phospho1, Phox2a,
Phyh, Picalm, Pik3c2a, Pik3c3, Pik3ca, Pik3cb, Pik3r1, Pik3r2, Pikfyve, Pin1, Pink1, Pip4k2b, Pitpna, Pitx3, Pja2, Pknox1, Pla2g1b, Pla2g2f, Pla2g4a, Plagl2, Plcb1, Pld4, Plec, Plg, Plgrkt,
Plin2, Plp1, Plppr4, Plvap, Pmch, Pmm2, Pnrc2, Poc1a, Pogz, Pole4, Polr1e, Polr2a, Polr3gl, Postn, Pot1a, Pou2af1, Pou4f3, Pparg, Ppargc1a, Ppargc1b, Ppib, Ppp1r13l, Ppp1r3b, Ppp1r9b, Ppp2r5c,
Ppp3ca, Ppp3cb, Prcp, Prdm8, Prdx3, Prep, Prepl, Prex1, Prex2, Mbp, Prg4, Prkab1, Prkaca, Prkar2b, Prkcd, Prkch, Pkd1, Prkg2, Prkn, Prkra, Prl3d1, Prlr, Prmt3, Prmt7, Prodh,
Prokr2, Prrt2, Prss12, Prss33, Prss8, Psen1, Ptf1a, Ptges3, Ptma, Ptp4a2, Ptp4a3, Ptpn1, Ptpn11, Ptpn14, Ptpn6, Ptprd, Ptprs, Pttg1, Pum1, Pxylp1, Pycr2, Rab18, Rab39b, Rab6b, Rack1,
Rad18, Rad50, Raf1, Rai1, Ramp3, Ranbp1, Ranbp9, Rapgef3, Rarb, Rarg, Rasd2, Rasgrf1, Rassf2, Rbl1, Rbm4, Rc3h2, Dsc1, Rcan1, Rcan2, Recql4, Relb, Reln, REN, Rere, Ret, Retreg3,
Rgcc, Rgn, Rgs10, Rgs4, Rhbdf1, Rhcg, Rhobtb3, Rhot2, Rims4, Ripk1, Ripk4, Rit1, Rln1, Rln3, Rmi1, Rnf10, Zfp36, Rnf168, Rnf208, Rnf213, Rnf8, RNR2, Rock2, Rogdi, Rpl24,
Rpl27a, Rpl29, Rpl38, Rpl5, Rps19, Rps2, Rps27l, Rps6ka3, Rps6kb1, Rras2, Rsph1, Rsph9, Rubcn, Runx1, Runx1t1, Runx2, Runx3, Ruvbl1, Rxfp2, Rxfp4, Ryr1, Ryr2, Safb, Samd1, Samd4,
Sardh, Sbf1, Sbno2, Cd36, Scarb2, Scn1a, Scn4a, Scn5a, Scn8a, Scnn1b, Scube2, Scyl1, Sdccag8, Sdr9c7, Sec24a, Selenop, Sema3a, Septin8, Serinc1, Serp1, Serpine1, Sertad2, Setmar, Sftpd, Sgcg,
Sgms1, Sgpl1, Sgta, Sh2b1, Sh3pxd2b, Shank2, Shank3, Shh, SIAH1, Sidt2, Sik1, Sik3, Sirpa, Sirt1, Sirt6, Sirt7, Six1, Skp2, Sla2, Slc10a1, Slc10a2, Slc10a7, Slc11a2, Slc12a2, Slc12a5,
Slc12a6, Slc12a7, Slc13a1, Slc13a5, Slc14a1, Slc14a2, Slc17a5, Slc17a7, Slc18a2, Slc19a1, Slc24a4, Slc25a12, Slc25a21, Slc25a38, Slc26a3, Slc26a4, Slc26a5, Slc27a4, Slc27a5, Slc29a1, Slc2a1, Slc2a2, Slc2a8, Slc2a9, Slc30a10,
Slc30a4, Slc30a5, Slc34a1, Slc35c1, Slc35e1, Slc37a4, Slc38a10, Slc38a3, Slc38a4, Slc39a14, Slc3a1, Slc44a4, Slc4a1, Slc4a4, Slc52a3, Slc5a1, Slc5a2, Slc6a1, Slc6a19, Slc6a2, Slc6a3, Slc6a5, Slc6a6, Slc6a8, Slc6a9,
Slc72a1, Slc7a10, Slc7a1, Slc9a1, Slit3, Slitrk1, Slitrk6, Slurp1, Smad3, Smad7, Smarcad1, Smarcal1, Smc3, Smc6, Smdt1, Smoc1, Smpd1, Sms, Smtn, Snap25, Snap91, Snrnp40, Snrpn, Snx10, Snx5,
Socs1, Socs6, Socs7, Sod1, Sod2, Xdh, Sos1, Sox14, Sox3, Sox8, Sox9, Sp6, Sparc, Spast, Spg7, Spink1, Spns2, Sppl3, Spr, Spred1, Spred2, Sprn, Spry4, Spryd3, Sptbn1,
Sptbn4, Sptssb, Src, Add1, Srrm3, Srsf7, Sstr5, St14, St18, St6galnac2, Star, Stard4, Stat3, Stat5b, Stim1, Stk36, Stk40, Stra6, Strbp, Stub1, Stx1a, Stxbp5l, Sulf2, Supt7l, Surf1,
Syne1, Sypl2, Syt2, Sytl4, Tacr3, Taok1, Tarbp2, Tbc1d1, Tbl1xr1, Me1, Tcf20, Tcf4, Tcf7l2, Tcirg1, Tenm4, Tent5a, Tert, Tet1, Tff1, Tfr2, Tg, Tgfb1, Tgfb2, Tgfbi, Tgm1,
Th, Thbs4, Thoc1, Thra, Thrb, THUMPD3-AS1, Timp3, Tkt, Tle4, Tlr2, Tlr4, Tmcc2, Tmco1, Tmem116, Tmem119, Tmem218, Tmem68, Tmem94, Tmem98, Tmprss15, Tnf, Tnfrsf11a, Tnfsf11, Tnip1, Tnks2,
Tnn, Tnnt3, Tnrc6b, Tns3, Topors, Tor1a, Tph2, Tpi1, Tpo, Traf3, Traf4, Traf6, Trafd1, Trap1, Trex1, Trhr, Trib1, Trib2, Trim66, Trmt10a, Trp53, Trp53bp1, Trpv2, Tsc22d3, Tshb,
Tshr, Ttll1, Ttll4, Ttn, Tuba1a, Tusc2, Tut4, Twf1, Twsg1, Tyrp1, Ube2a, Ube2j1, Ube3a, Ube3b, Ubl4a, Ubr1, Ubr3, Uchl1, Uchl3, Ucp1, Ufl1, Ugt8a, Uhrf1, Ulk4, Umod,
Unc5c, Usp1, Usp12, Usp14, Usp19, Usp20, Usp22, Usp33, Usp42, Utf1, Vamp2, Vcp, Vdr, Vegfa, Vgf, Vgll4, Vipr1, Vipr2, Vldlr, Vti1b, Wasf1, Washc5, Wbp2, Wdr37, Wdr47,
Wdr81, Wfs1, Whrn, Wnt2, Wwox, Wwtr1, Xirp1, Xirp2, Xpa, Zbtb20, Zcchc8, Zdbf2, Zdhhc13, Zdhhc17, Zdhhc3, Zdhhc9, Zfand5, Zfhx3, Zfp106, Zfp202, Zfp30, Zfp410, Zfp423, Zfp462, Zfp521,
Zfx, Zfyve26, Zfyve27, Zic1, Zic4, Zic5, Zmpste24, Zmynd10, Zmynd8, ZNF251, ZNF469, ZNF644, Zranb1, Zscan10, Zswim6

Gene list: Decreased Body Weight MP:0001262
